# skin squamous cell carcinoma

Organism: Drosophila melanogaster
Source: Alliance of Genome Resources disease annotations
Evidence codes: IEA electronic annotation

A skin carcinoma that has material basis in squamous cells.

Associated genes (5):
- CG10077 (uncharacterized protein): marker via orthology, IEA based on DDX5 (Hsa)
- CTCF (CTCF): implicated via orthology, IEA based on CTCF (Hsa)
- mahe (maheshvara): marker via orthology, IEA based on DDX5 (Hsa)
- Rm62 (Rm62): marker via orthology, IEA based on DDX5 (Hsa)
- Src42A (Src oncogene at 42A): implicated via orthology, IEA based on Fyn (Mmu)

Further genes annotated to more specific terms (2):
CG8197, babo

Identifier: DOID:3151
Synonyms: cutaneous squamous cell carcinoma; epidermoid skin carcinoma; spinous cell carcinoma; squamous cell carcinoma of skin
Parent terms: is a squamous cell carcinoma; is a skin carcinoma
Child terms with annotated genes: keratoacanthoma (2)
